Organism: Homo sapiens
Source: miEAA, NPInter mature

microRNAs (1):
hsa-miR-106a-3p

microRNA set: RP4-607I7.1
